# 4-DAMP

Organism: Homo sapiens
Source: DSigDB
Evidence: PubChem bioassay activity

Targets (7):
- CHRM1 (cholinergic receptor muscarinic 1)
- ERAP1 (endoplasmic reticulum aminopeptidase 1)
- CHRM5 (cholinergic receptor muscarinic 5)
- CHRM4 (cholinergic receptor muscarinic 4)
- EHMT2 (euchromatic histone lysine methyltransferase 2): Potency 1.2589 uM
- DRD3 (dopamine receptor D3)
- CACNA1H (calcium voltage-gated channel subunit alpha1 H)
